# ELF1 (E74 like ETS transcription factor 1)

Organism: Homo sapiens
Source: TFLink, small-scale evidence

Targets (12):
- MEIS1 (Meis homeobox 1): chromatin immunoprecipitation assay, inferred by curator [GTRD, ReMap, TRRUST]; PMID 29087512, 29126285, 27924024, 20600580
- CD68 (CD68 molecule): chromatin immunoprecipitation assay, inferred by curator [GTRD, ReMap, TRRUST]; PMID 29087512, 29126285, 27924024, 12676954
- FCER1A (Fc epsilon receptor Ia): inferred by curator [TRRUST]; PMID 29087512, 11971001
- TLR9 (toll like receptor 9): chromatin immunoprecipitation assay, inferred by curator [GTRD, ReMap, TRRUST]; PMID 15294971, 29087512, 29126285, 27924024
- FLI1 (Fli-1 proto-oncogene, ETS transcription factor): chromatin immunoprecipitation assay, inferred by curator [GTRD, ReMap, TRRUST]; PMID 19829305, 29087512, 29126285, 27924024
- BRCA2 (BRCA2 DNA repair associated): chromatin immunoprecipitation assay, inferred by curator [FANTOM4_via_DoRothEA, GTRD, ReMap, TRRUST]; PMID 29126285, 10557089, 20211142, 27924024, 29087512
- CD3D (CD3 delta subunit of T-cell receptor complex): chromatin immunoprecipitation assay, inferred by curator [GTRD, ReMap, TFactS_via_DoRothea]; PMID 22761861, 12324448, 29126285, 27924024
- NFKB1 (nuclear factor kappa B subunit 1): chromatin immunoprecipitation assay, inferred by curator [FANTOM4_via_DoRothEA, GTRD, ReMap]; PMID 29126285, 9190210, 16513841, 20211142, 27924024
- ERBB2 (erb-b2 receptor tyrosine kinase 2): chromatin immunoprecipitation assay, inferred by curator [GTRD, ReMap, TRRUST]; PMID 7914192, 29087512, 29126285, 27924024
- CYBB (cytochrome b-245 beta chain): inferred by curator [TRRUST]; PMID 10233904, 29087512
- TEK (TEK receptor tyrosine kinase): inferred by curator [TRRUST]; PMID 29087512, 19674970
- SPI1 (Spi-1 proto-oncogene): chromatin immunoprecipitation assay, inferred by curator [FANTOM4_via_DoRothEA, GTRD, ReMap]; PMID 15767686, 29126285, 27924024, 20211142
